# pneumothorax

Organism: Homo sapiens
Source: Alliance of Genome Resources disease annotations
Evidence codes: IEP expression pattern

A pleural disease that is characterized as an abnormal collection of air in the pleural space between the lung and the chest wall.

Associated genes (1):
- HMOX1 (heme oxygenase 1): marker, IEP PMID:20526373

Further genes annotated to more specific terms (2):
FLCN LBP

Identifier: DOID:1673
Synonyms: pressure pneumothorax; spontaneous pneumothorax; tension pneumothorax
Parent terms: is a pleural disease
Child terms with annotated genes: primary spontaneous pneumothorax (2)
